# regulation of synaptic transmission, GABAergic

Organism: Canis lupus familiaris
Source: Gene Ontology annotations
Aspect: biological process
Evidence codes: IBA biological aspect of ancestor; IEA electronic annotation; ISS sequence or structural similarity

Any process that modulates the frequency, rate or extent of GABAergic synaptic transmission, the process of communication from a neuron to another neuron across a synapse using the neurotransmitter gamma-aminobutyric acid (GABA).

Genes annotated directly (6):
- CLN3 (CLN3 lysosomal/endosomal transmembrane protein, battenin): involved in, IEA; ISS
- CNTNAP4 (contactin associated protein family member 4): involved in, IEA
- NPAS4 (neuronal PAS domain protein 4): involved in, IEA
- PLCL1 (phospholipase C like 1 (inactive)): involved in, IBA; IEA
- PLCL2 (phospholipase C like 2): involved in, IEA; IBA
- SLC38A1 (solute carrier family 38 member 1): involved in, IEA

Further genes annotated to more specific terms (7):
- CRHR1 (corticotropin releasing hormone receptor 1)
- KIF5B (kinesin family member 5B)
- NALCN (sodium leak channel, non-selective)
- NLGN2 (neuroligin 2)
- NPS (neuropeptide S)
- ZDHHC12 (zinc finger DHHC-type palmitoyltransferase 12)
- ZDHHC3 (zinc finger DHHC-type palmitoyltransferase 3)

Identifier: GO:0032228
Parent terms: is a modulation of chemical synaptic transmission
Regulates: regulates synaptic transmission, GABAergic
Child terms with annotated genes: positive regulation of synaptic transmission, GABAergic (7)
